Organism: Mus musculus
Source: Mouse Genome Informatics, Mammalian Phenotype annotations of single-gene genotypes

Genes whose perturbation gives this phenotype (4):
- Celsr1 (cadherin, EGF LAG seven-pass G-type receptor 1): Celsr1<Crsh>/Celsr1<Crsh> PMID:20223754
- Vangl2 (VANGL planar cell polarity 2): Vangl2<Lp>/Vangl2<Lp> PMID:20223754
- Egfr (epidermal growth factor receptor): Egfr<tm1Rdk>/Egfr<tm1Rdk> PMID:9205141
- Timp3 (tissue inhibitor of metalloproteinase 3): Timp3<tm1Rkho>/Timp3<tm1Rkho> PMID:14499643

Phenotype: dilated terminal bronchiole tube
stretched or widened aperture of the luminal space of one or more of the terminal bronchiole tubes
Identifier: MP:0006026
Synonyms: dilated terminal bronchiole tubes; dilated terminal lung bud; dilated terminal lung buds; terminal bronchiole tube dilation
Parent terms: is a abnormal terminal bronchiole morphology
